Compound: Razaxaban
Species: Homo sapiens
Database: DSigDB
Evidence: Therapeutic Target Database

Inhibitor (4):
F10 F2 F5 F9
